GO term: dendrite arborization
Species: Sus scrofa
Database: Gene Ontology annotations
Description: The process in which the anatomical structures of a dendritic tree are generated and organized into dendritic branches.
Identifier: GO:0140059
Parent terms: is a dendrite morphogenesis; is a neuron projection arborization
Child terms with annotated genes: basal dendrite arborization (2)
Aspect: biological process
Evidence codes: IEA electronic annotation; ISS sequence or structural similarity

Genes annotated directly (3):
- CHRNA7 (cholinergic receptor nicotinic alpha 7 subunit): involved in, IEA
- PTN (pleiotrophin): involved in, ISS; IEA
- ZNF365 (zinc finger protein 365): involved in, IEA

Further genes annotated to more specific terms (2):
NRP1, TAOK2
